ZNF316 (zinc finger protein 316) (part 1 of 2)
Homo sapiens, TFLink, small- and large-scale evidence

Targets (3705):
AAAS, AACS, AAK1, ABCA3, ABCA4, ABCA5, ABCB11, ABCB9, ABCC2, ABCC3, ABCC8, ABCD4, ABCF3, ABCG2, ABCG4, ABHD12, ABHD16A, ABHD17B, ABI2, ABL1, ABT1, ABTB1, ACAD8, ACAP3, ACAT1,
ACIN1, ACOT2, ACOT7, ACOT9, ACOX2, ACOX3, ACP2, ACR, ACSF2, ACSF3, ACSL6, ACSM4, ACTB, ACTG2, ACTL6A, ACTR1B, ACTR3C, ACVR1, ADAM12, ADAM28, ADAM29, ADAM9, ADAMTS10, ADAMTS2, ADAP2,
ADARB1, ADAT1, ADD2, ADD3, ADGRE1, ADGRF2P, ADGRG4, ADGRL1, ADH4, ADH5, ADI1, ADIPOR2, ADORA3, ADPGK, ADRA1D, ADRM1, ADSS1, ADSS2, AFDN, AFG2B, AFG3L2, AFP, AGAP3, AGAP6, AGBL2,
AGBL4, AGL, AGO1, AGPAT1, AGPAT3, AGR2, AGTRAP, AHCTF1, AHCYL1, AHI1, AHSA2P, AHSG, AIF1, AIFM2, AJUBA, AK5, AKAP1, AKAP13, AKAP19, AKAP7, AKAP9, AKNA, AKR1B1, AKR1B10, AKR1C3,
AKTIP, ALAD, ALAS1, ALDH1A2, ALDH1L1, ALDH2, ALDH3A2, ALDOA, ALKBH3, ALKBH6, ALKBH7, ALS2, ALX3, AMBP, AMBRA1, AMDHD1, AMFR, AMOTL1, AMPD3, AMPH, AMZ2, ANAPC13, ANAPC5, ANGPTL6, ANK2,
ANK3, ANKAR, ANKMY1, ANKRD1, ANKRD12, ANKRD13A, ANKRD13B, ANKRD17, ANKRD28, ANKRD40, ANKRD44, ANKRD6, ANKRD61, ANKS1A, ANKS1B, ANKUB1, ANLN, ANO10, ANO5, ANO6, ANO8, ANO9, ANPEP, ANTXR2, ANXA11,
ANXA2, ANXA3, ANXA6, AOPEP, AP1AR, AP1G2, AP1M2, AP2A2, AP3B2, AP3M2, AP4E1, APBB2, API5, APOBEC3A, APOBEC3B, APOC1, APOL4, APOO, APPL2, AQP1, AQP7, ARF1, ARG2, ARHGAP1, ARHGAP10,
ARHGAP11B, ARHGAP12, ARHGAP15, ARHGAP17, ARHGAP18, ARHGAP23, ARHGAP26, ARHGAP28, ARHGAP4, ARHGEF1, ARHGEF10, ARHGEF12, ARHGEF17, ARHGEF18, ARHGEF2, ARHGEF25, ARHGEF28, ARHGEF33, ARHGEF37, ARHGEF39, ARHGEF6, ARHGEF9, ARID1A, ARID1B, ARID3A,
ARID4B, ARID5B, ARIH2, ARL2, ARL2-SNX15, ARL4C, ARL4D, ARL5A, ARL6IP4, ARL6IP6, ARNT, ARPC1A, ARPC1B, ARPC2, ARPC5, ARPP21, ARRDC3, ARSG, ART3, ASAP2, ASB18, ASB5, ASB8, ASB9, ASCC1,
ASCC2, ASH2L, ASIC1, ASPH, ASPHD2, ASPM, ASPSCR1, ATAD1, ATAD2, ATE1, ATF1, ATF6B, ATF7IP, ATF7IP2, ATG101, ATG12, ATG2B, ATG4A, ATG4C, ATG4D, ATG7, ATM, ATMIN, ATOX1, ATP10D,
ATP11C, ATP13A3, ATP1A1, ATP1B1, ATP2A2, ATP2B1, ATP2B4, ATP2C1, ATP2C2, ATP5MC1, ATP5MK, ATP6AP1, ATP6V0A1, ATP6V0A4, ATP6V0B, ATP6V1B2, ATP6V1E1, ATP6V1E2, ATP6V1F, ATP6V1H, ATP8A1, ATP8B3, ATPAF2, ATR, ATXN10,
ATXN2, ATXN7, AVIL, AXIN2, AZIN1, B3GLCT, B3GNT5, B3GNT8, BABAM1, BACH1, BACH2, BAG1, BAHCC1, BAHD1, BAIAP2, BAIAP2L1, BAIAP3, BANP, BASP1, BATF2, BBC3, BBOX1, BBS10, BBS2, BBS4,
BBS7, BCAT1, BCAT2, BCKDHB, BCL11A, BCL2L13, BCL2L2, BCL6, BCL7B, BCL9, BCL9L, BEND6, BEST3, BFAR, BFSP1, BHLHA9, BICD1, BICDL2, BIN1, BIRC6, BLCAP, BLMH, BLOC1S6, BLZF1, BMF,
BMI1, BMP1, BMP2K, BNIP1, BNIP2, BOC, BORA, BPGM, BPHL, BPTF, BRAP, BRCA1, BRD10, BRD2, BRD7, BRD9, BRF2, BRMS1L, BRPF1, BRPF3, BRSK2, BSDC1, BTBD1, BTBD19, BTBD9,
BTK, BTN2A1, BTN2A2, BTN3A1, BTN3A3, BUB1B, C11orf40, C12orf57, C13orf42, C15orf61, C17orf58, C19orf12, C19orf25, C19orf38, C19orf47, C1orf105, C1orf167, C1orf198, C1orf216, C1orf50, C1orf52, C1orf54, C1QC, C1QTNF6, C1S,
C20orf173, C20orf96, C21orf58, C2CD2L, C2CD3, C2CD5, C2orf78, C2orf92, C3AR1, C3orf52, C5, C5orf22, C5orf34, C6orf47, C6orf89, C8orf89, C9orf43, C9orf85, CA1, CA13, CA2, CA5B, CABIN1, CABP1, CABP5,
CACFD1, CACNA1D, CACYBP, CADM4, CALCOCO2, CALHM3, CALN1, CALU, CAMK1, CAMK2G, CAMKMT, CAMLG, CAND1, CANX, CAP1, CAPN12, CAPN15, CAPN2, CAPN7, CAPRIN2, CAPS, CARD10, CARD8, CARHSP1, CARINH,
CARM1, CASC3, CASK, CASKIN2, CASP10, CASP9, CAST, CASTOR3P, CATIP, CATSPER4, CATSPERG, CATSPERH, CBFB, CBLN3, CBR1, CBX5, CBX6, CC2D2A, CC2D2B, CCDC102B, CCDC106, CCDC112, CCDC116, CCDC12, CCDC149,
CCDC150, CCDC158, CCDC159, CCDC186, CCDC187, CCDC22, CCDC34, CCDC47, CCDC59, CCDC66, CCDC73, CCDC8, CCDC82, CCDC85C, CCDC86, CCDC88B, CCDC91, CCDC9B, CCKAR, CCL1, CCL28, CCN1, CCN6, CCNB1IP1, CCND3,
CCNDBP1, CCNL1, CCNQ, CCPG1, CCS, CCSER2, CCT2, CCT6A, CCT6B, CD163, CD163L1, CD2AP, CD47, CD53, CD58, CD59, CD80, CDC20B, CDC23, CDC25C, CDC42BPA, CDC42BPB, CDC42SE1, CDCA7, CDH15,
CDH8, CDIP1, CDK1, CDK11A, CDK11B, CDK13, CDK14, CDK17, CDK19, CDK4, CDK5RAP2, CDK5RAP3, CDK7, CDK8, CDKL1, CDKL3, CDKN2AIP, CDKN2D, CDR2, CDT1, CDV3, CDYL, CEACAM16, CEACAM19, CEACAM7,
CECR2, CELA2B, CELF1, CENPA, CENPK, CENPP, CENPS, CENPT, CENPV, CEP15, CEP164, CEP350, CEP78, CERS4, CFAP119, CFAP210, CFAP221, CFAP251, CFAP298, CFAP298-TCP10L, CFAP299, CFAP44, CFAP57, CFAP69, CFAP74,
CFAP90, CFB, CFDP1, CFI, CFL1, CFLAR, CHCHD1, CHCHD3, CHCHD4, CHCHD7, CHD1, CHD1L, CHD2, CHD4, CHEK1, CHERP, CHFR, CHGA, CHID1, CHIT1, CHML, CHMP3, CHMP4A, CHN1, CHORDC1,
CHRDL2, CHRNA6, CHST14, CHTF8, CIAO2A, CIAO3, CIB4, CIBAR1, CIITA, CIMIP6, CIPC, CISD2, CIT, CIZ1, CLASP1, CLBA1, CLCA2, CLCF1, CLCN1, CLCN3, CLCNKA, CLDN23, CLDND1, CLEC11A, CLEC12A,
CLEC2B, CLEC3B, CLEC4C, CLEC7A, CLIC1, CLIC2, CLIP1, CLIP4, CLK3, CLK4, CLN5, CLN8, CLNS1A, CLOCK, CLPB, CLPTM1, CLPX, CLTC, CLTCL1, CLU, CMAS, CMIP, CMTM3, CMTM6, CMTM7,
CNGB1, CNN2, CNOT10, CNOT12, CNOT7, CNR1, CNRIP1, CNTNAP2, CNTRL, CNTROB, COA4, COA7, COL12A1, COL16A1, COL21A1, COL23A1, COL9A2, COLQ, COMMD7, COMTD1, COPS7B, COQ7, COQ8B, CORO2A, COTL1,
COX16, COX20, COX4I1, COX5A, COXFA4, CPA6, CPEB1, CPEB4, CPM, CPOX, CPS1, CPSF6, CPSF7, CPT1C, CR1, CR1L, CRABP1, CRADD, CRB1, CREB1, CREB3L1, CREBBP, CREBZF, CREG1, CRELD2,
CREM, CRHBP, CRIM1, CRISP1, CROCC, CRPPA, CRTAM, CRTAP, CRTC1, CRTC3, CRY1, CRY2, CRYAB, CRYBA2, CRYBA4, CRYBG2, CRYGS, CRYM, CRYZ, CS, CSDE1, CSF1, CSHL1, CSNK1A1, CSNK1G1,
CSNK1G3, CSPP1, CSRNP1, CSTF2, CSTPP1, CTC1, CTCFL, CTDSPL2, CTNNA2, CTNNA3, CTNNBIP1, CTNND1, CTNS, CTSC, CTSH, CTSK, CTTN, CTTNBP2, CUBN, CUEDC1, CUL3, CUL4B, CUX1, CUZD1, CXCL13,
CXorf58, CYB561, CYB5D1, CYB5R3, CYGB, CYP19A1, CYP27C1, CYP2C18, CYP2R1, CYP4F3, CYRIB, CYSTM1, CYTH1, CYTH3, CYTH4, CZIB, DAB1, DACT3, DAD1, DAO, DAPK3, DAZAP1, DBF4, DBF4B, DCAF10,
DCAF11, DCAF4L2, DCAF5, DCBLD2, DCHS2, DCN, DCP1A, DCTN3, DCTN4, DCUN1D2, DCUN1D3, DCUN1D5, DCX, DDA1, DDB1, DDHD2, DDI2, DDR1, DDX19B, DDX20, DDX27, DDX39B, DDX42, DDX5, DDX50,
DDX55, DDX56, DDX59, DDX60L, DEAF1, DECR1, DEFB134, DEGS2, DENND1A, DENND2B, DENND2D, DENND3, DENND4B, DENND4C, DENND5A, DENND5B, DENND6A, DEPDC5, DERA, DERPC, DET1, DGAT2L6, DGCR6L, DGKD, DGKG,
DGKH, DGKQ, DGKZ, DGLUCY, DHFR2, DHRS11, DHRS2, DHRS7B, DHRS9, DHTKD1, DHX37, DHX40, DHX58, DHX8, DIAPH1, DICER1, DIPK1A, DIRAS2, DIS3L, DISC1, DLC1, DLEC1, DLEU1, DLG1, DLGAP4,
DLL4, DMAC1, DMGDH, DMTN, DMXL1, DMXL2, DNA2, DNAAF3, DNAAF9, DNAH11, DNAH12, DNAH6, DNAH7, DNAH9, DNAI1, DNAI2, DNAI4, DNAJB1, DNAJB12, DNAJB13, DNAJB2, DNAJB4, DNAJB5, DNAJC13, DNAJC16,
DNAJC7, DNASE1L3, DNASE2B, DNHD1, DNM1, DNM2, DNM3, DOCK4, DOCK5, DOCK8-AS1, DOCK9, DOHH, DOK1, DONSON, DOP1A, DOT1L, DPAGT1, DPH7, DPP3, DPP4, DPP8, DPP9, DPYS, DRC12, DRC5,
DROSHA, DRP2, DST, DTL, DUSP10, DUSP13B, DUSP14, DUSP19, DUSP21, DUSP23, DUSP26, DUT, DVL2, DXO, DYM, DYNC1LI1, DYNLRB2, DYSF, DZIP1, DZIP3, E2F6, EAF1, EAF2, EBI3, EBLN2,
ECHDC2, ECI2, ECPAS, ECT2L, EDARADD, EDC4, EDDM13, EDEM3, EEA1, EED, EEF1A1, EEF1AKMT1, EEF1AKMT3, EEF2, EFCAB13, EFCAB14, EFCAB7, EFHB, EFHD1, EFHD2, EFL1, EFNA3, EGF, EGLN2, EGLN3,
EHD1, EHD4, EHF, EHHADH, EHMT1, EID1, EIF1AD, EIF1B, EIF2AK2, EIF2S3, EIF3A, EIF3E, EIF4A3, EIF4B, EIF4ENIF1, EIF4G2, EIF4G3, EIF5A2, EIF6, EIPR1, ELAC2, ELAPOR1, ELAVL1, ELF1, ELF2,
ELL, ELL3, ELMO1, ELN, ELOVL1, ELOVL2, ELOVL7, ELP3, EMC1, EMC2, EMC4, EME1, EMG1, EML2, EML3, ENAM, ENO1, ENOPH1, ENOX2, ENPP3, ENSA, ENTHD1, ENTPD1, ENTPD4, ENTPD6,
EOLA2, EP400, EP400P1, EPB41, EPB41L2, EPC1, EPC2, EPG5, EPHB1, EPHX1, EPHX2, EPM2A, EPM2AIP1, EPN1, EPRS1, EPS15L1, EPS8L1, EPS8L2, EPSTI1, ERAP1, ERC1, ERCC1, ERCC6L2, ERG28, ERGIC1,
ERI1, ERI2, ERICH3, ERLN, ERMAP, ERVK3-1, ESCO2, ESPNL, ESR1, ETDC, ETFA, ETFBKMT, ETNK1, ETS2, ETV1, ETV4, ETV5, EVI5, EVL, EWSR1, EXD2, EXO1, EXOC1L, EXOC4, EXOC6B,
EXOC7, EXOG, EXOSC4, EXOSC6, EXTL3, F13B, F2, F8, FA2H, FAABTP, FADS3, FAH, FAHD2A, FAM107B, FAM110A, FAM111A, FAM117A, FAM131A, FAM13A, FAM13B, FAM149A, FAM161B, FAM168B, FAM174B, FAM184A,
FAM20B, FAM217B, FAM219A, FAM222A, FAM227A, FAM227B, FAM228A, FAM229B, FAM234A, FAM234B, FAM240A, FAM53C, FAM81B, FAM89A, FAM9B, FAN1, FANCC, FANCI, FAR2, FARP2, FARSA, FASTKD1, FASTKD3, FASTKD4, FASTKD5,
FAT3, FBH1, FBRSL1, FBXL13, FBXL20, FBXO16, FBXO2, FBXO24, FBXO44, FBXO7, FBXO9, FBXW4, FCGR2A, FCGRT, FCHO2, FCHSD2, FCRLB, FDFT1, FECH, FER, FERMT2, FERMT3, FEZ1, FGD2, FGD5,
FGD6, FGF13, FGF7, FGFR1, FGFR2, FGFR4, FGFRL1, FGGY, FGL1, FHIP2A, FHL2, FIBP, FIRRM, FKBP9, FKSG62, FLCN, FLI1, FLII, FLNB, FMC1, FMN1, FMO4, FMR1, FN1, FNIP2,
FOS, FOSL2, FOXA3, FOXK2, FOXL1, FOXP1, FOXP2, FPGS, FPR1, FRG1, FRMD6, FRMPD3, FRYL, FSHB, FSIP2, FTCD, FTSJ3, FUBP3, FURIN, FUS, FUT1, FUT4, FZD1, G3BP1, G3BP2,
GAB1, GABARAP, GABARAPL1, GABARAPL2, GABBR1, GABPB2, GABRB3, GABRE, GABRR2, GABRR3, GAL3ST4, GALK1, GALNT10, GALNT11, GALNT13, GALNT16, GALNT17, GALNTL5, GAPVD1, GARIN2, GARNL3, GARS1, GART, GAS2, GAS2L3,
GAS7, GATA2, GATA4, GATAD2A, GATB, GATM, GBE1, GBP2, GBP6, GCAT, GCC1, GCC2, GCDH, GCFC2, GCHFR, GCK, GCLC, GCLM, GCN1, GCNT2, GCSAML, GDE1, GDF11, GDF15, GDI2,
GDPD5, GEMIN6, GEMIN8, GFI1B, GGPS1, GGT1, GH1, GID8, GINS4, GIPC2, GIPR, GKN1, GLA, GLB1L, GLB1L2, GLB1L3, GLCCI1, GLG1, GLI1, GLIPR1L2, GLMN, GLMP, GLO1, GLRA3, GLRX,
GLS, GLUD1, GLUL, GM2A, GMDS, GMEB2, GMFB, GNA12, GNAI2, GNAL, GNAS, GNAZ, GNB2, GNB5, GNG4, GNL1, GNPDA1, GNPDA2, GNPTAB, GOLGA1, GOLGA4, GOLGA7, GOLPH3L, GORAB, GOSR2,
GOT1, GOT2, GP5, GP6, GPAT3, GPAT4, GPBP1, GPC3, GPCPD1, GPD2, GPI, GPLD1, GPNMB, GPR107, GPR146, GPR148, GPR162, GPR3, GPR35, GPR63, GPR85, GPRC5C, GPRIN2, GPSM3, GPT2,
GPX7, GRAMD1B, GRAMD1C, GRAP2, GRB10, GRB2, GRHL3, GRIN2A, GRIN2B, GRK7, GRM4, GRM7, GRM8, GRPEL2, GSAP, GSDMA, GSDMC, GSDMD, GSDME, GSPT1, GSR, GSTA1, GSTA2, GSTA4, GSTM2,
GSTM3, GSTM4, GSTO1, GSTP1, GSTZ1, GTF2A1, GTF2F1, GTF2F2, GTF2I, GTF3C1, GTF3C2, GTF3C3, GTPBP1, GTPBP10, GTPBP3, GTSF1, GULP1, GUSB, GXYLT2, GYG1, GYPA, GYPB, GYPE, GZF1, H1-10,
H1-4, H2AC11, H2AC12, H2AC6, H2AC7, H2AX, H2AZ1, H2BC11, H3-3A, H4C1, HACE1, HADH, HADHB, HAGH, HAGHL, HAO2, HAPLN1, HARS2, HAUS4, HAX1, HDAC11, HDAC4, HDHD3, HDIP1, HEATR6,
HEBP2, HECTD1, HECTD4, HECW2, HELB, HEPH, HEPN1, HERC1, HERC2, HERC6, HGD, HGFAC, HGS, HIBADH, HIF1A, HIGD2B, HINT1, HIP1R, HIPK1, HIVEP3, HK1, HK3, HLA-DMA, HLA-DPB1, HLF,
HLTF, HLX, HM13, HMBS, HMG20A, HMGA1, HMGB1, HMGCL, HMGCR, HMGN5, HMGXB4, HNRNPC, HNRNPD, HNRNPDL, HNRNPF, HNRNPLL, HNRNPR, HNRNPU, HOMER1, HOMER2, HOOK3, HORMAD2, HOXB3, HOXB5, HOXB7,
HOXB9, HOXD3, HPD, HPF1, HPRT1, HPSE2, HPX, HRAS, HS1BP3, HS2ST1, HS6ST2, HSD17B11, HSD17B4, HSDL2, HSP90AB1, HSPB3, HTATIP2, HTR3D, HTRA4, HYDIN, IAPP, IBA57, IDH3B, IDI1, IDS,
IDUA, IFFO1, IFNL3, IFRD1, IFT122, IFT172, IFT46, IFT54, IFT74, IFT80, IFT81, IFT88, IGF1R, IGF2BP3, IGFALS, IGFBP4, IGFBP6, IGLV5-37, IGSF10, IGSF23, IGSF3, IKBKB, IKBKG, IL10, IL10RB,
IL15RA, IL18RAP, IL1B, IL1R1, IL2RB, IL40, IL4R, IL6, IL7R, ILF3, IMMP1L, IMMT, IMP3, IMPA2, IMPDH1, IMPG1, INF2, ING2, INHBE, INO80, INO80C, INPP5B, INSC, INSIG1, INSIG2,
INTS10, INTS6L, INTS7, INTU, IPO8, IQCB1, IQCF1, IQCF2, IQGAP1, IQGAP2, IQSEC1, IREB2, IRF2BP2, ISCA2, ISCU, ISG20, ISL2, ISLR2, IST1, ISY1, ITFG1, ITFG2, ITGA3, ITGA6, ITGAL,
ITGB3, ITGB3BP, ITGB5, ITK, ITM2C, ITPR1, ITPRIP, IVNS1ABP, IWS1, JADE1, JADE2, JAK2, JAML, JMJD4, JOSD1, JPT1, KALRN, KANK1, KANSL1, KAT2B, KAT7, KATNA1, KATNB1, KATNBL1, KATNIP,
KAZN, KBTBD2, KCNAB1, KCNH2, KCNIP2, KCNJ13, KCNK1, KCNK10, KCNMB4, KCNN1, KCNN3, KCTD10, KCTD14, KCTD19, KCTD3, KCTD6, KDM2A, KDM2B, KDM4C, KEAP1, KEL, KGD4, KHK, KHNYN, KIAA0319,
KIAA0319L, KIAA0408, KIAA0513, KIAA0586, KIAA0930, KIAA1143, KIAA1328, KIDINS220, KIF13B, KIF15, KIF18A, KIF20B, KIF23, KIR3DL1, KIRREL1, KIRREL3, KLC1, KLF6, KLHDC3, KLHDC9, KLHL15, KLHL17, KLHL20, KLHL3, KLK13,
KLK2, KMT5A, KMT5B, KMT5C, KNSTRN, KNTC1, KPNB1, KRABD3, KRT10, KRT15, KRT25, KRT39, KRT6C, KRT8, KRTAP12-1, KRTAP2-3, KRTAP2-4, KRTAP22-1, KRTAP4-4, KRTCAP3, KTN1, KY, LAMA3, LAMB2, LAMB3,
LAMC3, LAMTOR1, LAMTOR4, LAP3, LARP1, LARP4, LARS1, LARS2, LBR, LCA5, LCA5L, LCN6, LCP1, LCP2, LCT, LDHA, LDHB, LDLRAD3, LDLRAP1, LEKR1, LELP1, LEMD1, LENEP, LENG8, LGALS8,
LHFPL4, LHX4, LIG3, LILRB4, LIMA1, LIMD1, LIMK1, LIN28B, LIN54, LIN7B, LINC02694, LIPH, LIPI, LIPJ, LIPT1, LLGL2, LLPH, LMAN1, LMBR1, LMF1, LMF2, LMLN, LMNA, LMNTD1, LMNTD2,
LMTK1, LMTK2, LNP1, LNX1, LNX2, LONP1, LONRF1, LOXL2, LOXL3, LPL, LRBA, LRG1, LRIG2, LRP1, LRP1B, LRP5, LRP5L, LRP6, LRP8, LRRC17, LRRC27, LRRC28, LRRC32, LRRC36, LRRC37B,
LRRC41, LRRC47, LRRC63, LRRC8B, LRRC8D, LRRFIP2, LRRIQ1, LRRK2, LRRTM2, LRRTM3, LRTOMT, LSM8, LSR, LTA4H, LTBP3, LTBP4, LTF, LUC7L, LUC7L2, LUZP1, LXN, LY96, LYN, LYPD5, LYPLA1,
LYSMD3, LYSMD4, LYVE1, LZTS2, M6PR, MACF1, MACO1, MAD1L1, MAFF, MAFG, MAGEH1, MAIP1, MAK16, MALSU1, MAMDC4, MAML1, MAN1C1, MAN2A2, MAN2B2, MAN2C1, MANBA, MANEAL, MANF, MAOA, MAP1A,
MAP1LC3B2, MAP2K3, MAP2K4, MAP3K13, MAP3K14, MAP3K4, MAP3K5, MAP3K7CL, MAP4, MAP4K1, MAP4K3, MAP4K5, MAPDA, MAPK10, MAPK13, MAPK6, MAPK8, MAPK9, MAPKAP1, MAPT, MARCHF2, MARCHF5, MARCHF7, MARF1, MARK3,
MARS2, MARVELD2, MARVELD3, MAS1L, MAST2, MASTL, MATN2, MATR3, MAU2, MB, MBD1, MBD2, MBD5, MBP, MBTD1, MBTPS1, MCCC1, MCCC2, MCM2, MCM3, MCMBP, MCOLN3, MCPH1, MCRIP2, MCUB,
MDC1, MDFIC, MDGA1, MDM2, ME1, ME2, MEA1, MEAK7, MECOM, MED13, MED14, MED16, MED20, MED21, MED24, MED28, MED9, MEF2C, MEF2D, MEGF10, MEGF11, MEIKIN, MEIS1, MEIS2, MEMO1,
MESD, MEST, METAP1, METAP1D, METTL13, METTL15, METTL25, METTL3, METTL9, MFAP3L, MFSD11, MFSD12, MFSD2B, MFSD6, MFSD8, MGA, MGAT3, MGST1, MGST3, MIA, MIA-RAB4B, MIA2, MIB2, MICAL1, MICAL2,
MICU1, MICU3, MIDEAS, MIDN, MIER1, MIIP, MIPOL1, MITD1, MKLN1, MKNK1, MKS1, MLANA, MLEC, MLH1, MLH3, MLLT10, MLLT6, MME, MMP13, MMP19, MMP9, MND1, MOB2, MORF4L1, MPHOSPH8,
MPHOSPH9, MPND, MPZ, MPZL1, MR1, MRC2, MRGPRX1, MRGPRX2, MRNIP, MRO, MRPL1, MRPL10, MRPL11, MRPL24, MRPL27, MRPL35, MRPL36, MRPL42, MRPL46, MRPL47, MRPL48, MRPL53, MRPS14, MRPS18A, MRPS18B
